RNA helicase activity
Rattus norvegicus, Gene Ontology annotations

Unwinding of an RNA helix, driven by ATP hydrolysis.

Identifier: GO:0003724
Synonyms: ATP-dependent RNA helicase activity
Parent terms: is a helicase activity; is a ATP-dependent activity, acting on RNA; is a catalytic activity, acting on RNA
Child terms with annotated genes: 5'-3' RNA helicase activity (4); 3'-5' RNA helicase activity (8)
Aspect: molecular function
Evidence codes: IBA biological aspect of ancestor; IDA direct assay; IEA electronic annotation; ISO sequence orthology; ISS sequence or structural similarity; NAS non-traceable author statement

Genes annotated directly (6):
- Ddx25 (DEAD-box helicase 25): enables, IDA PMID:10608860; IEA; ISS; IBA; 1 more
- Ddx5 (DEAD-box helicase 5): enables, IDA PMID:7525583; IEA; ISO
- Ddx52 (DExD-box helicase 52): enables, NAS PMID:9154839; IEA; IBA
- Helz2 (helicase with zinc finger 2): enables, ISO
- Mov10l1 (Mov10 like RNA helicase 1): enables, ISO
- Supv3l1 (Suv3 like RNA helicase): enables, IEA; ISS; ISO

Genes annotated directly: enables, IEA (25):
Dhx29 Fancm Dhx40 Tdrd9 Dhx32 Dhx16 Aqr Dhx34 Dhx57 Helz AC105531.1 Ddx19b Ddx27 Ddx18 Skic2 Ddx47 Ythdc2 Dhx38 Dhx33 Ddx6 LOC100912568 Ddx50 Ddx19a Tdrd12 Dhx35

Genes annotated directly: enables, IEA; IBA (20):
- Ddx10 (DEAD-box helicase 10)
- Ddx17 (DEAD-box helicase 17)
- Ddx20 (DEAD-box helicase 20)
- Ddx24 (DEAD-box helicase 24)
- Ddx28 (DEAD-box helicase 28)
- Ddx3 (DEAD-box helicase 3)
- Ddx31 (DEAD-box helicase 31)
- Ddx39a (DExD-box helicase 39A)
- Ddx3y (DEAD box helicase 3, Y-linked)
- Ddx4 (DEAD-box helicase 4)
- Ddx41l1 (DEAD-box helicase 41 like 1)
- Ddx43 (DEAD-box helicase 43)
- Ddx46 (DEAD-box helicase 46)
- Ddx51 (DEAD-box helicase 51)
- Ddx55 (DEAD-box helicase 55)
- Ddx56 (DEAD-box helicase 56)
- Ddx59 (DEAD-box helicase 59)
- Dhx8 (DEAH-box helicase 8)
- Eif4a1 (eukaryotic translation initiation factor 4A1)
- Eif4a2 (eukaryotic translation initiation factor 4A2)

Genes annotated directly: enables, IEA; IBA; ISO (8):
Ddx42, G3bp1, Ddx39b, Eif4a3, Upf1, Dhx9, Ddx3x, Ddx49

Genes annotated directly: enables, IEA; ISO (7):
Ddx41 Ddx54 Dhx15 Dhx58 Ifih1 Mtrex Rig1

Genes annotated directly: enables, IEA; ISS; IBA; ISO (5):
Dhx30, Dhx36, Ddx21, Ddx1, Snrnp200

Further genes annotated to more specific terms (2):
- Ighmbp2 (immunoglobulin mu DNA binding protein 2)
- Mov10 (Mov10 RNA helicase)
